Organism: Homo sapiens
Source: miEAA, NPInter mature

microRNAs (10):
- hsa-miR-1911-3p
- hsa-miR-2277-3p
- hsa-miR-34a-3p
- hsa-miR-425-5p
- hsa-miR-4269
- hsa-miR-433-3p
- hsa-miR-532-3p
- hsa-miR-550a-5p
- hsa-miR-626
- hsa-miR-92a-2-5p

microRNA set: SFXN3
